Transcription factor: NPAT (nuclear protein, coactivator of histone transcription)
Species: Homo sapiens
Database: TransmiR v3, ChIP-seq

Level 1: binding at a predicted promoter (7):
hsa-mir-12136 hsa-mir-3143 hsa-mir-3180-3 hsa-mir-3913-1 hsa-mir-3913-2 hsa-mir-5087 hsa-mir-639

Level 2: binding at a promoter supported by high-throughput data (19):
- hsa-mir-6840
- hsa-mir-26a-2
- hsa-mir-630
- hsa-mir-4771-2
- hsa-mir-6514
- hsa-mir-4651
- hsa-mir-6766
- hsa-mir-1539
- hsa-mir-4485
- hsa-mir-4666a
- hsa-mir-6755
- hsa-mir-616
- hsa-mir-6770-3
- hsa-mir-499a
- hsa-mir-4461
- hsa-mir-7109
- hsa-mir-4639
- hsa-mir-30b
- hsa-mir-30d
